# positive regulation of cellular component organization

Organism: Caenorhabditis elegans
Source: Gene Ontology annotations
Aspect: biological process
Evidence codes: IEA electronic annotation

Any process that activates or increases the frequency, rate or extent of a process involved in the formation, arrangement of constituent parts, or disassembly of cell structures, including the plasma membrane and any external encapsulating structures such as the cell wall and cell envelope.

Genes annotated directly (3):
- pat-3 (Integrin beta pat-3): involved in, IEA
- mlk-1 (Mitogen-activated protein kinase kinase kinase mlk-1): involved in, IEA
- cdc-42 (Cell division control protein 42 homolog): involved in, IEA

Further genes annotated to more specific terms (192):
abi-1 aex-3 aex-5 apc-11 atg-7 atx-2 atz-1 bbs-8 bli-4 blos-1 blos-2 blos-4 cab-1 cas-2 casy-1 ccd-5 cdk-1 cdk-5 cebp-1 ced-1 ced-10 ced-12 ced-2 ced-3 ced-4
ced-6 ced-7 ced-9 chc-1 che-11 cla-1 clp-1 clr-1 cls-1 cpi-2 cpl-1 cpna-1 cwn-1 cyb-3 daam-1 daf-16 daf-2 ddr-1 ddr-2 DH11.5 dlk-1 dma-1 dsbn-1 dyf-5 egl-1
egl-20 egl-21 egl-3 egl-8 emb-27 emb-9 ets-4 exc-14 F11C1.7 F26F2.7 F45F2.10 F53E2.2 faah-1 fhod-1 fsn-1 gex-2 gex-3 gfi-3 gld-2 gld-3 glo-2 grdn-1 gsk-3 gsnl-1 hlh-30
ida-1 ima-3 jmjd-4 jph-1 knl-1 knl-3 kpc-1 let-413 lgg-1 lgg-2 lim-8 lin-18 lin-29 lin-44 mak-2 mat-3 mca-3 mek-1 mff-1 mff-2 mig-1 mkk-4 mnm-2 mnr-1 mom-5
mtm-3 mtss-1 mutd-1 ndc-80 nekl-2 nid-1 nlr-1 nmad-1 npp-20 nrf-5 osm-3 panl-3 pat-2 pat-4 pat-6 pgam-5 phip-1 piki-1 pink-1 plx-2 pmk-3 ppm-2 pqm-1 prg-1 pxn-1
rab-3 rbf-1 rbg-1 ric-7 rig-6 rmh-1 rmif-2 rod-1 rpm-1 rpt-4 rsks-1 scc-2 sel-2 sgk-1 shc-1 snpn-1 snt-1 snt-2 snt-3 snt-4 snt-5 snt-6 spas-1 spdl-1 sqv-3
stim-1 such-1 svh-11 svh-2 syd-2 syp-2 T13F2.2 T27E4.1 tat-1 tns-1 toca-1 toca-2 tpa-1 tppp-1 unc-104 unc-112 unc-116 unc-15 unc-22 unc-31 unc-40 unc-5 unc-52 unc-53 unc-6
unc-64 unc-78 unc-89 unc-97 vps-34 W09G3.8 wah-1 wrm-1 wsp-1 wve-1 Y34B4A.4 Y47G6A.5 Y57G11C.1147 Y57G11C.22 Y92H12A.2 zag-1 zyg-1

Identifier: GO:0051130
Synonyms: positive regulation of cell organisation; up regulation of cell organization; up-regulation of cell organization; upregulation of cell organization
Parent terms: is a positive regulation of cellular process; is a regulation of cellular component organization
Regulates: positively regulates cellular component organization
Child terms with annotated genes: positive regulation of organelle organization (86); positive regulation of protein-containing complex assembly (12); positive regulation of cell projection organization (56); positive regulation of protein-containing complex disassembly (6); positive regulation of endocytosis (30); positive regulation of phospholipid translocation (1); positive regulation of synaptic vesicle membrane organization (10); positive regulation of cell junction assembly (18); positive regulation of cell septum assembly (1); positive regulation of supramolecular fiber organization (21); positive regulation of extracellular matrix organization (1); positive regulation of vitellogenesis (5); positive regulation of neuromuscular junction development (9); positive regulation of membrane invagination (16); positive regulation of presynapse assembly (3); positive regulation of plasma membrane repair (1); positive regulation of synapse pruning (6)
